# TG(16:0/20:4(5Z,8Z,11Z,14Z)/22:6(4Z,7Z,10Z,13Z,16Z,19Z))

Organism: Homo sapiens
Source: Harmonizome dataset HMDB Metabolites of Enzymes
Set type: metabolite
Association: protein-metabolite associations by manual literature curation
Measurement: association by literature curation

Genes (34):
- APOA1 (apolipoprotein A1)
- APOA4 (apolipoprotein A4)
- APOA5 (apolipoprotein A5)
- APOB (apolipoprotein B)
- APOC3 (apolipoprotein C3)
- APOE (apolipoprotein E)
- CD36 (CD36 molecule (CD36 blood group))
- CEL (carboxyl ester lipase)
- CES1 (carboxylesterase 1)
- CETP (cholesteryl ester transfer protein)
- CPT1A (carnitine palmitoyltransferase 1A)
- CPT1B (carnitine palmitoyltransferase 1B)
- CPT2 (carnitine palmitoyltransferase 2)
- DGAT1 (diacylglycerol O-acyltransferase 1)
- DGAT2 (diacylglycerol O-acyltransferase 2)
- LIPA (lipase A, lysosomal acid type)
- LIPC (lipase C, hepatic type)
- LIPE (lipase E, hormone sensitive type)
- LIPF (lipase F, gastric type)
- LIPG (lipase G, endothelial type)
- LPL (lipoprotein lipase)
- MGLL (monoglyceride lipase)
- MOGAT1 (monoacylglycerol O-acyltransferase 1)
- MOGAT2 (monoacylglycerol O-acyltransferase 2)
- MOGAT3 (monoacylglycerol O-acyltransferase 3)
- MTTP (microsomal triglyceride transfer protein)
- P4HB (prolyl 4-hydroxylase subunit beta)
- PLB1 (phospholipase B1)
- PNLIP (pancreatic lipase)
- PNLIPRP1 (pancreatic lipase related protein 1)
- PNLIPRP2 (pancreatic lipase related protein 2 (gene/pseudogene))
- PNPLA3 (patatin like domain 3, 1-acylglycerol-3-phosphate O-acyltransferase)
- PNPLA4 (patatin like domain 4, phospholipase and triacylglycerol lipase)
- SLC27A1 (solute carrier family 27 member 1)

Link: http://www.hmdb.ca/metabolites/HMDB44387
